# CTIF

Organism: Homo sapiens
Source: miEAA, NPInter mature

microRNAs (8):
- hsa-miR-877-3p
- hsa-miR-181c-3p
- hsa-miR-138-2-3p
- hsa-miR-181a-3p
- hsa-miR-4262
- hsa-miR-181d-5p
- hsa-miR-491-3p
- hsa-miR-181b-5p
